KIT (KIT proto-oncogene, receptor tyrosine kinase)
Homo sapiens, KEA3, prePPI library

Content: binding partners predicted by PrePPI

Interacting proteins (933):
ZEB2, NPHP4, TCAP, CLK1, CDH13, PRKG1, FES, LATS1, MAG, SOX10, PTK6, CCL5, RHOQ, STRADB, SPACA3, RPS6KA5, BCL2L1, NEK6, CNTN6, EPHB6, IRAK4, MAP4K3, POU5F1, PDGFRA, PTPRG,
CD28, LIMA1, PTPRZ1, INSRR, CSNK2A1, PDCD1LG2, HTT, SPRED2, GRK2, FGF8, NRBP1, CSK, FST, CDK12, IGF1R, CNTFR, PTPRM, ATP1B1, RPS6KA6, SLC24A2, GHR, STK38, SOCS3, BAIAP2, AURKA,
YWHAB, BMPR1A, PRKAA1, MAP3K13, AKT2, TTBK1, CCND3, KALRN, LIG4, PKN3, IL22RA2, CSF1R, GRAP, SQSTM1, CDKN2B, MRE11, VAV1, RET, CERT1, MAPK15, PRNP, MAPK4, NEBL, PIK3R1, RELA,
KITLG, WDR12, MADCAM1, RPS6KB1, NTRK3, ALPK3, CASP8, ADRB2, HHEX, LRRK2, BMP4, DCLK1, BMX, HIPK1, MERTK, TNFRSF1A, KLK8, GRIN1, PXK, ITGB4, GRB2, VAV3, SLIT2, PTPRK, CNTN5,
MST1R, RDX, CLN6, CASP1, THRA, AR, GRAP2, LGR4, DLG4, PTPN6, PGF, VEGFC, FGF5, DSCAM, DHRS2, CASP6, CD83, MAP3K3, GABRA5, CISH, CUL3, CAMK4, BBS2, BMPR1B, RAD18,
CSDE1, EPOR, UGCG, HRH3, SH3KBP1, ADIPOQ, SH2D1A, MPDZ, TNKS, TCL1A, FGF10, BUB1B, LINGO1, MAP2K1, SOCS6, PRKD1, FLT3, EGR2, VRK1, PRKD3, FLT4, DLL4, CSNK1E, TEX14, PRKG2,
NEK1, SH3GLB1, FNDC3A, BMP7, NTRK2, ERBB3, RBL1, KLK5, NTRK1, EPHA1, CD38, SIRT1, XRCC4, ABL1, CRKL, KAT6A, STYK1, MARK2, PTK2B, ROCK1, RB1, STRADA, RAC1, PTEN, ACVR1B,
PLA2G2A, PSAP, TLR3, RALA, TRAF2, HMGB2, VEGFB, RUNX1, SMPDL3A, PAK5, CAMK2G, ROBO4, MSN, IHH, ABI1, YWHAH, IRS2, CD79A, NEK9, BCR, PEBP1, TRIB1, PKN1, SYNGR1, SCYL3,
TBPL1, RAB25, NRG1, NEUROD2, NEDD4L, TP63, ROR1, EPHA3, CD2, EPHA4, LDLRAP1, PPP2CA, NTF3, PRKCG, PEAK1, BBS4, CDC42, DAPK2, ENG, PDGFRB, NOTCH1, ERN2, PKMYT1, ULK2, HMGCR,
DTX4, HMCN1, CD4, KDM6B, SH2D5, BAG3, STAT6, MAP2K5, TGFB2, FRMPD4, ITGA5, EPB42, TGFB1, CSNK2B, EPHB4, CSF2RB, NPHP1, CD63, CDH4, CBLC, C5, IRAK3, ADORA1, DBH, PLCG1,
PSKH2, PTPRF, FGF2, TCF7L1, HPS4, CSNK1D, PDPK1, STRBP, DAPK1, MSI2, MAPKAPK2, HOOK1, KSR1, PIWIL1, RELN, DLL3, MAPK1, LCP2, PPP1R12B, MAP3K1, RIPK3, NTF4, RASGRF1, ILK, BRAF,
ESR2, MAP3K20, ROBO1, DSCAML1, CHRNB2, CCND1, CNTN1, DYRK1A, POMK, TRAF5, CEACAM1, SHC2, INPPL1, IL31RA, NETO1, ERN1, KLHL41, BOC, TACR1, SOCS1, PRKAR1B, FANCG, GNA11, YES1, PPARG,
SMAD3, AGER, YWHAE, DTX3, NOTCH3, NEDD9, ITGB8, VRK3, TNS1, NRBP2, CDK6, SOX4, CDKL2, YWHAZ, JAK2, SORBS3, BCL2L11, YBX2, DEAF1, PLEK, NUAK2, GUCY2D, MYLK, B4GALNT1, LMTK2,
TAOK3, NODAL, ITGA8, ATM, TSSK3, PSKH1, TGFBR2, PTPN11, PINK1, ARHGAP26, SH2B1, MYO3A, TSSK2, CDKL3, IRF3, KSR2, FGD2, RAF1, STAR, CXCL12, ATP1A2, KIT, CDK20, STK4, CSNK1G2,
LYN, RYK, EGFR, IL1R1, RNF17, TSSK6, SEMA3F, TP73, DRD3, NTN1, LILRB1, KRAS, PTPN12, CHRNA7, F3, GLA, MAP3K2, EDNRB, NGFR, STK38L, DAG1, ABI3, ABL2, MAP1B, CDC37,
TEK, CCNF, GRN, NOTCH4, RHOA, ASPM, LIMK2, PDGFD, FLNA, SH2B2, MAP3K12, TYK2, BIRC7, MAPK8IP3, CDK2, FGF22, VDAC1, DDR1, CD9, CDC42BPA, TIAM1, ALK, CCNA2, SGK3, TLK1,
PDIK1L, VEGFA, TP53, SHC1, SMPD1, PAK2, IL1RAPL1, ANKRD7, CDK5, CDK11B, NR0B1, NBN, PSEN1, HCK, NUMBL, ALMS1, MITF, BCAN, ACVR1C, CDK3, EPHA10, BMPR2, CDK5R1, MAP3K4, STKLD1,
AURKB, INSR, ACVR1, PRKACB, TESK2, OXSR1, ROCK2, PAK1, RPS6KA2, FOS, CABLES2, CDK14, THPO, CD3E, PCDHB4, CDK13, CCNB1, BHLHE23, PIM2, CDKL1, THY1, NCSTN, TIE1, FCER1A, ASB1,
SLA2, CHST10, CPEB1, XRCC5, NCK2, SMAD2, UNC5C, GBA2, CIT, TXK, ITGB3, WNT7A, ULK1, SRMS, BCL2, BCAR3, BRCA1, SH2D3C, NUMB, PKN2, DICER1, GRB7, PIK3CA, SLK, HIPK2,
CD80, CAMK1G, ITSN1, PIK3CB, JAK1, SIK1, GRB14, PTPRO, PLA2G1B, STK11, TDRD6, BARD1, GOPC, DOK1, TNK2, PLPP3, ESR1, MAP3K9, PRKCH, TRIM28, PRKDC, CD1D, ARRB1, MASTL, MAP2K6,
ACVR2B, PRKCZ, FN1, GRK3, MAP3K14, EIF2AK1, RAB5A, AXL, CAMK2A, FASLG, TTBK2, FGFR3, TNS3, KDR, ROR2, IKBKB, PRKCE, LATS2, NEXN, DCLK2, MUL1, IL1A, TSSK4, APP, CCND2,
MPZL1, MET, ZBTB16, ACVRL1, GRB10, TRAF6, NLK, FOXC1, MAK, MAP3K5, PGR, STK25, TNFSF11, FSTL3, NOTCH2, TGFBR1, MAST3, PIK3CG, CALB1, MAPK9, CBL, CLK4, ROBO2, DRD5, ERBB4,
EPHB1, IGSF5, MARK3, CD7, FGF7, MEF2C, FUT8, ALPK2, PLCG2, IL7R, MAPK6, SOX2, FKBP4, MAPK14, TXNDC8, FGF9, DTX1, FGD5, CDH1, TNS2, RARA, CD81, IGF1, SRC, PCSK4,
MAST4, SMAD7, FGR, SHB, INPP5D, ACTR3, CRYAB, MALT1, CAMKK2, SUMO1, STK26, IGSF10, RASA1, NFASC, SORBS1, MAP3K21, SMAD1, CCNE1, CX3CL1, KLHL10, CLNK, PF4, IGFBP7, FGFR1, EPHA2,
FGF1, KLF5, JARID2, HIPK3, NECTIN2, PRKCI, EIF2AK3, GSK3B, ITGA2, DYRK1B, NPTN, PRKD2, PRKAR2B, PRKN, WEE1, MAP3K8, NANOG, ATXN1, FGFR2, BAMBI, CDK1, GALC, RAB27A, PIWIL2, CXCR4,
MAPK8IP2, AAAS, IGSF8, ROS1, MYOM2, ASZ1, HEXB, FGF4, GAB2, NEK4, MTOR, STAT3, STAC, GRIN2A, ITGA4, SYNJ1, TCF7L2, EDN3, CAMK1D, STAT4, DBNL, BTK, SDCBP, RAB11A, RIPK2,
GNAI2, EPHA6, BAIAP2L2, SFN, MAPK8IP1, PRP4K, NCK1, EGR1, CXADR, ADNP, ARAF, LMTK1, SHC4, HSP90AB1, MOK, RUNX3, SH3BP2, LMTK3, HACD3, CDC7, CDX2, BDNF, STK3, MAST2, BUB1,
NFKBID, LCK, EDDM3B, GNAQ, VDR, BSG, INHBA, FGF20, NFKB1, PAK3, PPFIA3, IL12RB2, CREBBP, NUAK1, AMIGO1, BLK, SH3PXD2B, EPHA7, GIPC1, REC8, CRK, ITGA6, GM2A, LRRK1, MYH9,
PTK2, BLNK, IKBKE, PILRB, CD8B, DBN1, PHKG2, PIM1, LIF, MAPKAPK5, HCLS1, SNCAIP, JAG1, HEY2, PRKCQ, HGF, EPHB3, FGF18, JAK3, SRPK2, EPB41L5, APC, IL1B, SIK3, SOCS2,
TUT4, PLCE1, FYN, PIK3R2, ARAP1, FLT1, TBK1, MAP4K5, HLA-DOA, PLAT, ITK, SHH, TGFB3, SOCS5, PAFAH1B1, ADORA2A, PLK2, DCC, PRKCD, EIF2AK2, CILK1, DAPK3, TRIM13, NEK2, PLK1,
ADAD1, NPM1, SEMA4D, MIA3, RAD23B, AKT1, MUSK, UNC5A, RBL2, SHROOM3, CBLB, FGF3, MAPK7, PLPP1, SPRED1, TTN, HRAS, CAMKV, LIMK1, TERF2, SFTPB, GRIN2B, TNIK, HSH2D, TSSK1B,
CDK8, TNKS2, MAP3K6, MAP3K7, FRK, NOG, FGF12, PRKACG, ACIN1, FRS2, CNTN4, CFD, BRCA2, ERBB2, MAPK8, TEC, MED1, DMPK, MINK1, CASP3, SIK2, ZAP70, ST8SIA1, IRAK1, NME5,
LEPR, STK32B, SMAD4, LRRC17, STAT5A, SYK, GBA3, MIB1, PIK3R3, MIB2, VAV2, CCNG1, ADAMTS20, STK32C, PLCB1, SHC3, BCAR1, TNK1, PAX7, MAP4K4, CAMK1, LIN28A, NKX2-8, YWHAG, IL2RB,
CDK4, DDR2, PRKCB, SPTA1, MAP3K10, CDKL5, NKX2-5, CRYAA, AKT3, PSEN2, PKM, NRAS, PRKCA, WWTR1, BAIAP2L1, B4GALT1, CDKN2A, STAT5B, PTPRJ, TDRD1, DTX2, SH2B3, WNK3, TDRD7, FER,
AURKC, MARK1, EPHA5, CSNK2A3, PTPRC, SCN2B, ARRB2, UHMK1, ACVR2A, CLTC, EPHA8, PLK4, MATK, SRF, PRKAR2A, GRK6, DYRK3, MCC, TAOK2, IL6ST, SCRIB, TRIB2, NEK3, LIFR, VRK2,
STK17B, MAP3K11, CTNNB1, L1CAM, VEGFD, ZNF358, SBK1, SPTAN1, MLPH, STAT1, CTLA4, CSNK1G3, AMHR2, CD74, TBCK, MYLK2, CHUK, CAMK2B, CILP, STAP1, KIRREL3, VCAM1, CCL2, PTPRU, SMAD9,
AMPH, MARK4, CD2AP, CSF2RA, SH2D1B, NFKBIA, TRIB3, CLK3, FGFR4, SLC6A1, RIPK1, SOX3, NGF, SP100, IRAK2, EPHB2, GRK5, TGFBR3, SH2D2A, DIPK1B, EP300, IL6R, SNRK, CDK18, GRK1,
MEI1, AFF4, PRKACA, CD8A, XIAP, SNCA, CSNK1A1, MAP4K1
